Set: Ovary Female 40-49
Species: Homo sapiens
Database: Enrichr library GTEx Tissues V8 2023
Set type: genes expressed above or below average in a tissue or tissue sample
Resource: https://gtexportal.org/home/

Up-regulated or higher (100):
- ACSM3 (acyl-CoA synthetase medium chain family member 3)
- ADAMTS16 (ADAM metallopeptidase with thrombospondin type 1 motif 16)
- ADRB3 (adrenoceptor beta 3)
- AMHR2 (anti-Mullerian hormone receptor type 2)
- ANGPTL5 (angiopoietin like 5)
- ARX (aristaless related homeobox)
- ASIP (agouti signaling protein)
- BAMBI (BMP and activin membrane bound inhibitor)
- BNC2 (basonuclin zinc finger protein 2)
- BST2 (bone marrow stromal cell antigen 2)
- C7 (complement C7)
- CCDC8 (coiled-coil domain containing 8 subunit of 3M complex)
- CDH11 (cadherin 11)
- CDH23 (cadherin related 23)
- CDH3 (cadherin 3)
- CHST7 (carbohydrate sulfotransferase 7)
- CLSTN2 (calsyntenin 2)
- COL16A1 (collagen type XVI alpha 1 chain)
- COLEC11 (collectin subfamily member 11)
- CPZ (carboxypeptidase Z)
- CRIPTO (cripto, EGF-CFC family member)
- CRIPTO3 (cripto, EGF-CFC family member 3)
- DAPK1 (death associated protein kinase 1)
- DET1 (DET1 partner of COP1 E3 ubiquitin ligase)
- ECEL1 (endothelin converting enzyme like 1)
- EML5 (EMAP like 5)
- EPCIP (exosomal polycystin 1 interacting protein)
- ESR2 (estrogen receptor 2)
- FFAR1 (free fatty acid receptor 1)
- FKBP7 (FKBP prolyl isomerase 7)
- FOXL2 (forkhead box L2)
- FOXL2NB (FOXL2 neighbor)
- GALNT10 (polypeptide N-acetylgalactosaminyltransferase 10)
- GATA4 (GATA binding protein 4)
- GATA6 (GATA binding protein 6)
- GLI2 (GLI family zinc finger 2)
- GREB1 (growth regulating estrogen receptor binding 1)
- GSTM5 (glutathione S-transferase mu 5)
- HNRNPA1 (heterogeneous nuclear ribonucleoprotein A1)
- HS3ST1 (heparan sulfate-glucosamine 3-sulfotransferase 1)
- HS6ST2 (heparan sulfate 6-O-sulfotransferase 2)
- IGDCC4 (immunoglobulin superfamily DCC subclass member 4)
- IGFBP5 (insulin like growth factor binding protein 5)
- IGSF10 (immunoglobulin superfamily member 10)
- KCNMB2 (potassium calcium-activated channel subfamily M regulatory beta subunit 2)
- KLHDC8A (kelch domain containing 8A)
- LHX9 (LIM homeobox 9)
- LPAR4 (lysophosphatidic acid receptor 4)
- LRRC17 (leucine rich repeat containing 17)
- MCC (MCC regulator of Wnt signaling pathway)
- MDK (midkine)
- METAP1D (methionyl aminopeptidase type 1D, mitochondrial)
- MEX3A (mex-3 RNA binding family member A)
- MMP21 (matrix metallopeptidase 21)
- MMP23B (matrix metallopeptidase 23B)
- NFATC4 (nuclear factor of activated T cells 4)
- NLGN4X (neuroligin 4 X-linked)
- NR2F2 (nuclear receptor subfamily 2 group F member 2)
- NRK (Nik related kinase)
- NYNRIN (NYN domain and retroviral integrase containing)
- OBSL1 (obscurin like cytoskeletal adaptor 1)
- PCDHGB6 (protocadherin gamma subfamily B, 6)
- PDGFRA (platelet derived growth factor receptor alpha)
- PEG3 (paternally expressed 3)
- PRDM5 (PR/SET domain 5)
- PROK1 (prokineticin 1)
- PRPS2 (phosphoribosyl pyrophosphate synthetase 2)
- PTK7 (protein tyrosine kinase 7 (inactive))
- RASL11B (RAS like family 11 member B)
- RBP1 (retinol binding protein 1)
- RPS8 (ribosomal protein S8)
- SIGLEC11 (sialic acid binding Ig like lectin 11)
- SIGLEC16 (sialic acid binding Ig like lectin 16 (gene/pseudogene))
- SIMC1 (SUMO interacting motifs containing 1)
- SLC8B1 (solute carrier family 8 member B1)
- SNCAIP (synuclein alpha interacting protein)
- SOX4 (SRY-box transcription factor 4)
- ST13 (ST13 Hsp70 interacting protein)
- SULF2 (sulfatase 2)
- SULT1C4 (sulfotransferase family 1C member 4)
- SYTL4 (synaptotagmin like 4)
- TCEAL1 (transcription elongation factor A like 1)
- TCEAL4 (transcription elongation factor A like 4)
- TCF23 (transcription factor 23)
- TENM4 (teneurin transmembrane protein 4)
- TMEM221 (transmembrane protein 221)
- TMEM98 (transmembrane protein 98)
- TRABD2A (TraB domain containing 2A)
- TRIB2 (tribbles pseudokinase 2)
- TSHZ1 (teashirt zinc finger homeobox 1)
- TSHZ3 (teashirt zinc finger homeobox 3)
- TTC8 (tetratricopeptide repeat domain 8)
- UBXN8 (UBX domain protein 8)
- VLDLR (very low density lipoprotein receptor)
- VWCE (von Willebrand factor C and EGF domains)
- WFIKKN2 (WAP, follistatin/kazal, immunoglobulin, kunitz and netrin domain containing 2)
- WIPF3 (WAS/WASL interacting protein family member 3)
- WT1 (WT1 transcription factor)
- ZNF556 (zinc finger protein 556)
- ZNF66 (zinc finger protein 66)
